# delayed caudal neuropore closure

Organism: Mus musculus
Source: Mouse Genome Informatics, Mammalian Phenotype annotations of single-gene genotypes

a delay in the joining together of the neural folds of the caudal opening of the neural tube

Genes whose perturbation gives this phenotype (1):
- Zic2 (zinc finger protein of the cerebellum 2): Zic2<Ku>/Zic2<Ku> PMID:14651926

Identifier: MP:0012709
Synonyms: delayed posterior neuropore closure
Parent terms: is a delayed neural tube closure; is a abnormal embryonic tissue physiology
